Organism: Homo sapiens
Source: Harmonizome dataset HMDB Metabolites of Enzymes
Set type: metabolite
Association: protein-metabolite associations by manual literature curation
Measurement: association by literature curation

Genes (9):
SLC10A2, SLCO1A2, SLCO1B1, SLCO1B3, SLC10A1, ABCB11, SLCO4A1, ABCC3, FABP6

Set: Chenodeoxycholic acid 3-sulfate
Link: http://www.hmdb.ca/metabolites/HMDB02586
